Disease: neuronal intranuclear inclusion disease
Species: Homo sapiens
Database: Alliance of Genome Resources disease annotations
Description: A neurodegenerative disease that is characterized by a wide range of clinical manifestations, including pyramidal and extrapyramidal symptoms, cerebellar ataxia, cognitive decline and dementia, peripheral neuropathy, and autonomic dysfunction, and that has material basis in heterozygous repeat expansion (CGG) in the 5-prime untranslated region of the NOTCH2NLC gene on chromosome 1q21.
Identifier: DOID:0081294
Synonyms: NIID
Parent terms: is a autosomal dominant disease; is a neurodegenerative disease
Evidence codes: IAGP association of genotype and phenotype; IEP expression pattern

Associated genes (2):
- NOTCH2NLC (notch 2 N-terminal like C): implicated, IAGP
- OPTN (optineurin): marker, IEP PMID:22318854
